# transcriptional repressor activity, RNA polymerase II transcription regulatory region sequence-specific binding (GO:0001227)

Organism: Caenorhabditis elegans
Source: WormEnrichr library GO Molecular Function 2018
Set type: genes annotated to a Gene Ontology molecular function

Genes (19):
atf-2, blmp-1, ceh-93, hlh-25, hlh-27, jmjd-2, lin-22, lin-35, mog-7, mxl-1, mxl-3, nfx-1, pha-2, plp-1, plp-2, pros-1, rbr-2, ztf-11, ztf-17
